# crossvein

Organism: Drosophila melanogaster
Source: FlyBase phenotype annotations (phenotypic class, or the anatomical structure affected)

A short wing vein that runs anterior-posterior, joining two longitudinal wing veins (Stark et al., 1999). It lacks underlying tracheae and its formation requires a different set of genes to longitudinal veins (Stark et al., 1999).

Genes whose perturbation gives this phenotype (41):
- tr261 (triangle 261): tr261<1> (ectopic)
- nub (nubbin): nub<1> PMID:9326622; nub<2> PMID:9326622
- ven (venation): ven<1>
- Dsor1 (Downstream of raf1): Dsor1<F72S> (ectopic) PMID:36706752
- Egfr (Epidermal growth factor receptor): Egfr<E3> (increased number) PMID:14536058
- l(2)gl (lethal (2) giant larvae): l(2)gl<4> PMID:7589802
- vn (vein): vn<1> PMID:7937866
- cv (crossveinless): cv<68>; cv<70> PMID:15936330; cv<43> PMID:19244280; 1 more
- Bx (Beadex): Bx<hdp48-1> PMID:18689881; Bx<hdp185-1> PMID:18689881; Bx<hdp58-1> PMID:18689881; 1 more
- spen (split ends): spen<poc361> (somatic clone) PMID:15596016; spen<poc231> (somatic clone) PMID:15596016
- Su(dx) (Suppressor of deltex): Su(dx)<sp> (heat sensitive) PMID:9832525; Su(dx)<4> PMID:9832525; Su(dx)<56> PMID:9832525; 1 more
- Dys (Dystrophin): Dys<E6> PMID:18545683
- Dg (Dystroglycan): Dg<O86>
- fj (four-jointed): fj<t14.Tag:Golgi(hGALNT3)> PMID:14757640
- mys (myospheroid): mys<8> PMID:10532829
- wap (wings apart): wap<3>; wap<1>; wap<2>
- kek5 (kekkon 5): kek5<fe148> PMID:19013143; kek5<Δ1> PMID:19013143
- dbr (debra): dbr<EP9> (ectopic, somatic clone) PMID:12791275
- ash2 (absent, small, or homeotic discs 2): ash2<S112411> (ectopic) PMID:15371308; ash2<S112411> (ectopic) PMID:12068954
- dpp (decapentaplegic): dpp<d28> PMID:6804094; dpp<hr4> PMID:6804094; dpp<hr27> PMID:6804094
- wtw (water wings): wtw<1>
- aos (argos): aos<hs.PSa> PMID:8026629
- lace (lace): lace<k05305> (ectopic) PMID:10490662; lace<2> (ectopic) PMID:10490662
- E(spl)m8-HLH (Enhancer of split m8, helix-loop-helix): E(spl)m8-HLH<K1K2mut> PMID:9735368
- cv-2 (crossveinless 2): cv-2<1> PMID:12068954
- Cdc42 (Cell division cycle 42): Cdc42<5> (ectopic) PMID:11016838
- Pten (Phosphatase and tensin homolog): Pten<1> (somatic clone) PMID:10617573; Pten<3> (somatic clone) PMID:10617573
- Delta (delta): Delta<14>; Delta<3> PMID:17246581; Delta<4> PMID:17246581
- chic (chickadee): chic<gdh-5> (ectopic); chic<gdh-5Rev> (ectopic); chic<221> (ectopic)
- Rala (Ras-like protein A): Rala<S25N.UAS> (increased number) PMID:16581976
- rho (rhomboid): rho<hs.PSt> (ectopic) PMID:10331978
- ds (dachsous): ds<52k>; ds<UAO71> PMID:9449678; ds<05142> PMID:16687445; 1 more
- pg (prong): pg<1>
- nmo (nemo): nmo<adk2> (ectopic) PMID:8913755; nmo<adk1> (ectopic) PMID:8913755
- RacGAP84C (Rac GTPase activating protein at 84C): RacGAP84C<hs.PG> (ectopic) PMID:9076677
- dachs (dachs): dachs<GC13> (somatic clone) PMID:16735478; dachs<GC13> PMID:16735478; dachs<GC2> PMID:16735478
- gbb (glass bottom boat): gbb<1> (somatic clone) PMID:16643887; gbb<1> (cell non-autonomous, somatic clone) PMID:16643887
- ton (tonochaetae): ton<1>
- Dlish (Dachs ligand with SH3s): Dlish<c> (adult stage) PMID:27746048; Dlish<4506> PMID:27692068; Dlish<04> PMID:27692068; 1 more
- Dhc16F (Dynein heavy chain at 16F): Dhc16F<M33>; Dhc16F<M146>
- app (approximated): app<2>

Further genes annotated to more specific terms (62):
rn nord wdn svr tkv Prl ab scal sog spict Mer wg CSN8 v(3)03699 Art1 Ras85D Prat en Np Rab23 scrt cv-d sax vvl MAN1
fu H Hipk corto ltl Mad Oce ex kn M(3)69E N flw lfl if inv shams svs ap cv-c ara Med Hsepi Sara thb EcR
tt Branchlet fbl Su(var)3-3 aux shf tok Dd salm Paics Gyc76C 14-3-3epsilon

Identifier: FBbt:00004765
Synonyms: cross-vein
Parent terms: is a wing vein
Child terms with annotated genes: humeral crossvein (1); anterior crossvein (34); posterior crossvein (59)
